Organism: Homo sapiens
Source: Rat Genome Database disease ontology annotations
Evidence codes: IAGP association of genotype and phenotype

Genes annotated directly (1):
- RCBTB1 (RCC1 and BTB domain containing protein 1): IAGP from OMIM; IAGP from ClinVar PMID:17576681; IAGP from ClinVar PMID:25741868; 2 more

Disease: RETINAL DYSTROPHY WITH OR WITHOUT EXTRAOCULAR ANOMALIES
Identifier: DOID:9002248
Synonyms: RCBTB1-related condition; RCBTB1-RELATED DISORDERS; RCBTB1-RELATED RETINOPATHY; RDEOA
Parent terms: is a fundus dystrophy
